Organism: Caenorhabditis elegans
Source: WormEnrichr library GO Biological Process AutoRIF
Set type: genes linked to the term through PubMed papers that mention both

Genes (14):
arx-5 unc-40 slt-1 vab-2 arx-2 arx-7 wsp-1 unc-6 sax-3 ced-10 unc-60 vab-1 arx-1 arx-6

Set: regulation of actin nucleation (GO:0051125)
